# EBF3 (EBF transcription factor 3)

Organism: Homo sapiens
Source: ChEA3 tissue library, osteoblast
Content: genes co-expressed with the factor in samples of this tissue

Co-expressed genes (300):
CNOT6L KCTD3 SPIN1 ANKRD18EP SCAF8 RBM26 NKTR ZNF441 ZNF354C NHS ZNF318 CASD1 RPS6KA3 OR2C3 NIPBL BMI1 PAXBP1 BMS1P4 DOCK5 PAN3 SIRT1 ADD3 MYSM1 ZBED5 PHLPP2
SPOPL ETAA1 CPNE3 XRN1 SON MARCHF7 KCTD12 TENT2 NAPEPLD CRYZP1 ARRDC3 MON2 RABGEF1 TARBP1 C2orf69 PHIP TMED10 PRKAR1A SMAD5 STIM2 NAALADL2 RIMKLB PPM1A ZNF12 MTX3
MKLN1 PTP4A2 FOXJ3 TRAPPC11 APPL1 LPGAT1 PDS5A LMBR1 TMX4 ZC2HC1A CLIC4 RP11-762H8.2 FBXO11 ATP11B UBXN7 FNBP4 SP3 THAP12 TLCD4 DENND2C CGGBP1 ARHGAP32 LGR4 RNF139 BTAF1
NF1 PLCD4 VPS54 RANBP9 FBXW2 BMS1P2 TAF1 TMF1 SLC35F4 LATS1 NOTCH2 GPCPD1 ZKSCAN8 CAST AKAP11 SPAST GLT8D1 CFAP97 PCM1 ABI2 SPTAN1 SF3B1 MET ZFHX4 SMC5
TASOR ZNF655 BMPR2 BAG5 GPBP1 SLC38A2 UBE4A PP2D1 RP1-179N16.3 USP45 HCFC2 SLC5A12 KLRA1P ZNF44 PRP4K PKN2 GOLM2 USP48 WDR35 BMS1P1 AHNAK MED23 TBC1D19 NRIP1 FKTN
RUFY2 KMT2E AHI1 PRKD3 CEP85L CCDC88A AGFG1 NPR3 RBM12 MFAP5 FLG TAOK1 ZBTB11 ZNF721 ZMYM1 ARID4B ZNF300 ZBTB1 YTHDC2 SOCS5 TOP2B ATXN7 EXOG STRN UBTD2
ELK4 PGAP1 XPO1 ZNF800 TRIM33 SP1 CMTR2 THOC1 UFL1 DDHD2 IRAK4 PUS7L SLC25A36 SAXO6 SECISBP2 CCDC80 BCKDHB MAP3K2 GTF2I SNX30 RPS6KB1 SOS1 U2SURP PIGK RAB30
GABPA SLK IFT88 RCOR3 NAA16 QSER1 NHLRC2 EBLN2 SMCHD1 BPTF SFPQ FAM76B EPM2AIP1 EDRF1 PPP4R3B BRD10 HECTD1 DNAJC27 BCLAF3 GON4L OPRM1 ZMYND15 OGA SETD2 RBM12B
ACVR2A VPS36 THOC2 MORC3 PIAS1 TLR5 HYCC2 ASH1L ARHGEF12 ZYG11B IFT80 CEP95 MTCO2P16 MYO1E AP1G1 ZDHHC21 PDIK1L ANGEL2 TNKS ZNF559 SLC4A4 RP11-188C12.2 ZNF148 ANKRD13C BIVM
GGNBP2 AMY2B C5 FBXO3 DDX6 TMEM87A CCNT2 ZNF548 PRDM16 XPNPEP1 GID8 SMIM14 QKI SENP6 RP11-266K4.1 MDFIC SPRED1 ARL5A RP11-508N22.9 GLG1 FPGT-TNNI3K RAPGEF2 SGMS2 KRIT1 TDRD3
CAPRIN1 PRPF39 NCOA2 MBOAT2 MIA3 BNIP2 ZC3H14 PLXNA4 SMARCAD1 RBSN MIOS NBPF1 PPP4R2 SPPL2A SRSF11 SDC4 UBN2 MED13 ZNF214 ACOX2 TM9SF3 TECRL ZMYM4 REV1 DGKE
RASSF8 MAP2K4 CD180 RP11-814E24.3 GXYLT2 MTMR12 ARHGAP35 RP11-632K20.7 COG3 CFAP206 EPC2 C4orf17 USP34 FBXL17 ARFGEF1 RAD23B RP11-438L7.3 GTF2A1 DOP1A SAMD8 FAABTP CILK1 RANP4 FHL2 POMT1
